Organism: Drosophila melanogaster
Source: FlyEnrichr library GO Biological Process 2018
Set type: genes annotated to a Gene Ontology biological process

Genes (18):
- Alk (Anaplastic lymphoma kinase)
- aop (anterior open)
- Cyt-b5 (Cytochrome b5)
- Egfr (Epidermal growth factor receptor)
- gcm (glial cells missing)
- heix (heixuedian)
- hep (hemipterous)
- hop (hopscotch)
- N (Notch)
- pan (pangolin)
- pnt (pointed)
- Pvr (PDGF- and VEGF-receptor related)
- Rac1 (Rac1)
- Ras85D (Ras oncogene at 85D)
- Ser (Serrate)
- sgg (shaggy)
- Tl (Toll)
- wg (wingless)

Gene set: regulation of hemocyte differentiation (GO:0045610)
